# cell-substrate junction assembly

Organism: Mus musculus
Source: Gene Ontology annotations
Aspect: biological process
Evidence codes: IBA biological aspect of ancestor; IDA direct assay; IMP mutant phenotype

The aggregation, arrangement and bonding together of a set of components to form a junction between a cell and its substrate.

Genes annotated directly (5):
- Itgb3 (integrin beta 3): acts upstream of or within, IDA PMID:12867986
- Fn1 (fibronectin 1): acts upstream of or within, IDA PMID:12867986 | involved in, IBA
- Tns1 (tensin 1): acts upstream of or within, IMP PMID:9087448
- Itga5 (integrin alpha 5 (fibronectin receptor alpha)): acts upstream of or within, IDA PMID:12867986
- Tln1 (talin 1): acts upstream of or within, IMP PMID:12867986

Further genes annotated to more specific terms (39):
Actn1, Actn2, Actn3, Ajuba, Arhgap6, Bcl2, Bcr, Cdh11, Cgnl1, Col17a1, Coro2b, Cttn, Dlc1, Dst, Fermt2, Itga2, Itgav, Itgb4, Lama3, Lamc1, Pdpk1, Peak1, Pip5k1a, Plec, Ptk2b,
Ptprk, Pxn, Rcc2, Rhod, Rhpn1, Sorbs1, Src, Ston1, Taok2, Tesk2, Thsd1, Thy1, Tspan11, Whamm

Identifier: GO:0007044
Parent terms: is a cell junction assembly; is a cell-substrate junction organization
Child terms with annotated genes: hemidesmosome assembly (6); focal adhesion assembly (33)
